GO term: UDP-N-acetylglucosamine biosynthetic process
Species: Escherichia coli K-12
Database: Gene Ontology annotations
Description: The chemical reactions and pathways resulting in the formation of UDP-N-acetylglucosamine, a substance composed of N-acetylglucosamine, a common structural unit of oligosaccharides, in glycosidic linkage with uridine diphosphate.
Identifier: GO:0006048
Synonyms: UDP-GlcNAc biosynthesis; UDP-GlcNAc biosynthetic process; UDP-N-acetylglucosamine anabolism; UDP-N-acetylglucosamine biosynthesis; UDP-N-acetylglucosamine formation; UDP-N-acetylglucosamine synthesis
Parent terms: is a UDP-N-acetylglucosamine metabolic process; is a nucleotide-sugar biosynthetic process; is a amino sugar biosynthetic process
Aspect: biological process
Evidence codes: IBA biological aspect of ancestor; IEA electronic annotation; IGI genetic interaction; IMP mutant phenotype

Genes annotated directly (6):
- nagB (glucosamine-6-phosphate deaminase): involved in, IGI with glmS PMID:2687246
- frlB (fructoselysine 6-phosphate deglycase): involved in, IBA
- glmS (L-glutamine--D-fructose-6-phosphate aminotransferase): acts upstream of or within, IMP PMID:5541523 | involved in, IBA
- ydcK (putative acyltransferase YdcK): involved in, IBA
- glmM (phosphoglucosamine mutase): acts upstream of or within, IMP PMID:8550580 | involved in, IBA
- glmU (fused N-acetylglucosamine-1-phosphate uridyltransferase and glucosamine-1-phosphate acetyltransferase): acts upstream of or within, IMP PMID:8407787 | involved in, IEA; IBA
